Compound: (R)-(+)-HA-966
Species: Homo sapiens
Database: Probes & Drugs

Targets (11):
- CHRM1 (cholinergic receptor muscarinic 1): biochemical pActivity 7.15
- CYP3A4 (cytochrome P450 family 3 subfamily A member 4): biochemical pActivity 5.5
- GRIN1 (glutamate ionotropic receptor NMDA type subunit 1): biochemical pActivity 4.9
- GRIN2A (glutamate ionotropic receptor NMDA type subunit 2A): biochemical pActivity 4.9
- GRIN2B (glutamate ionotropic receptor NMDA type subunit 2B): biochemical pActivity 4.9
- GRIN2C (glutamate ionotropic receptor NMDA type subunit 2C): biochemical pActivity 5.6
- GRIN2D (glutamate ionotropic receptor NMDA type subunit 2D): biochemical pActivity 4.9
- GRIN3A (glutamate ionotropic receptor NMDA type subunit 3A): biochemical pActivity 4.9
- GRIN3B (glutamate ionotropic receptor NMDA type subunit 3B): biochemical pActivity 4.9
- LEF: biochemical pActivity 5.5
- TSHR (thyroid stimulating hormone receptor): biochemical pActivity 4.4
